GO term: HDA1 complex
Species: Candida tropicalis MYA-3404
Database: Gene Ontology annotations
Description: A tetrameric histone deacetylase complex that contains a Class II deacetylase catalytic subunit. In S. cerevisiae it is composed of two Hda1p subunits along with Hda2p and Hda3p.
Identifier: GO:0070823
Parent terms: is a histone deacetylase complex; part of chromatin
Aspect: cellular component
Evidence codes: IEA electronic annotation

Genes annotated directly (1):
- CTRG_05903 (uncharacterized protein): part of, IEA
